cell wall repair
Arabidopsis thaliana, Gene Ontology annotations

A process of cell wall organization that results in the restoration of the cell wall following damage.

Identifier: GO:0071433
Parent terms: is a cell wall organization
Aspect: biological process
Evidence codes: IMP mutant phenotype

Genes annotated directly (1):
- NOXY2 (uncharacterized protein): acts upstream of or within, IMP PMID:23370715 | involved in, IMP PMID:23370715
